microRNA set: Ptprk
Species: Mus musculus
Database: miEAA, miRTarBase mature

microRNAs (9):
- mmu-miR-362-3p
- mmu-miR-467f
- mmu-miR-466i-3p
- mmu-miR-669f-3p
- mmu-miR-329-3p
- mmu-miR-466f-3p
- mmu-miR-297c-5p
- mmu-miR-297a-5p
- mmu-miR-297b-5p
